Set: REACTOME_DEVELOPMENTAL_LINEAGES_OF_THE_MAMMARY_GLAND
Species: Homo sapiens
Database: MSigDB 2026.2.Hs, Reactome pathways
Description: Developmental Lineages of the Mammary Gland
Exact source: R-HSA-9924644

Members (41):
ACTA2 ALDH1A1 ALDH1A3 ANKRD30A AREG CD24 CD44 CDH1 CDH3 CNN1 CSN2 DLX5 EGF EGFR ELF5 EPCAM ERBB2 ESR1 FGF10 GATA3 ITGA6 ITGB1 KIT KRT14 KRT18
KRT19 KRT5 KRT8 LALBA MFGE8 MME MUC1 MYH11 PGR PRL SLPI TFAP2A TFAP2C TGFA TP63 VIM
